regulation of ventricular cardiac muscle cell membrane repolarization
Canis lupus familiaris, Gene Ontology annotations

Any process that modulates the establishment or extent of a membrane potential in the polarizing direction towards the resting potential in a ventricular cardiomyocyte.

Identifier: GO:0060307
Synonyms: regulation of ventricular cardiac muscle cell repolarization; regulation of ventricular cardiomyocyte membrane repolarization
Parent terms: is a regulation of cardiac muscle cell membrane repolarization
Regulates: regulates ventricular cardiac muscle cell membrane repolarization
Child terms with annotated genes: regulation of membrane repolarization during ventricular cardiac muscle cell action potential (3)
Aspect: biological process
Evidence codes: IBA biological aspect of ancestor; IEA electronic annotation

Genes annotated directly: involved in, IEA (7):
A0A8I3MQN7, AKAP9, CACNA2D1, CAV3, KCNQ1, SCN5A, SNTA1

Genes annotated directly: involved in, IBA; IEA (7):
- KCNH2 (potassium voltage-gated channel subfamily H member 2)
- KCNH6 (potassium voltage-gated channel subfamily H member 6)
- KCNE5 (potassium voltage-gated channel subfamily E regulatory subunit 5)
- A0A8I3PYI8
- A0A8I3P4I4
- KCNE2 (potassium voltage-gated channel subfamily E regulatory subunit 2)
- KCNE3 (potassium voltage-gated channel subfamily E regulatory subunit 3)

Further genes annotated to more specific terms (2):
CASQ2, RNF207
